Curated Gene Ontology annotations of one organism
Evidence codes: ISS sequence or structural similarity

alanine racemase activity (molecular function, GO:0008784)
- ungC' (Alanine racemase ungC'): enables, ISS

Organism: Aspergillus campestris IBT 28561
